Organism: Homo sapiens
Source: MSigDB 2026.2.Hs, Human Phenotype Ontology

Members (10):
AHR, CFAP20, CLN3, FDXR, FRMD7, IDH3G, P3H2, RDH8, RPGRIP1, TMEM216

Gene set: HP_MILDLY_REDUCED_VISUAL_ACUITY
Mildly reduced visual acuity. Mild reduction of the ability to see. On the 6m visual acuity scale, mild reduction is defined as less than 6/12 but at least 6/18. On the 20ft visual acuity scale, mild reduction is defined as less than 20/40 but at least 20/70. On the decimal visual acuity scale, mild reduction is defined as less than 0.5 but at least 0.3. []
Exact source: HP:0032037
